# MYLK4 (myosin light chain kinase family member 4)

Organism: Homo sapiens
Source: KEA3, prePPI library
Content: binding partners predicted by PrePPI

Interacting proteins (113):
- CNTD1 (cyclin N-terminal domain containing 1)
- GRK2 (G protein-coupled receptor kinase 2)
- CDC37 (cell division cycle 37, HSP90 cochaperone)
- TRIB3 (tribbles pseudokinase 3)
- CCND1 (cyclin D1)
- PRKG1 (protein kinase cGMP-dependent 1)
- CAMK2D (calcium/calmodulin dependent protein kinase II delta)
- GSK3B (glycogen synthase kinase 3 beta)
- ARAF (A-Raf proto-oncogene, serine/threonine kinase)
- BMX (BMX non-receptor tyrosine kinase)
- MINK1 (misshapen like kinase 1)
- MAP4K1 (mitogen-activated protein kinase kinase kinase kinase 1)
- PRKCG (protein kinase C gamma)
- LYN (LYN proto-oncogene, Src family tyrosine kinase)
- BTK (Bruton tyrosine kinase)
- CSNK2A1 (casein kinase 2 alpha 1)
- MYLK4 (myosin light chain kinase family member 4)
- KSR1 (kinase suppressor of ras 1)
- ITK (IL2 inducible T cell kinase)
- DIPK1A (divergent protein kinase domain 1A)
- STAT1 (signal transducer and activator of transcription 1)
- PRKCA (protein kinase C alpha)
- ACVR1C (activin A receptor type 1C)
- HIPK3 (homeodomain interacting protein kinase 3)
- HIPK4 (homeodomain interacting protein kinase 4)
- MAST4 (microtubule associated serine/threonine kinase family member 4)
- PAK2 (p21 (RAC1) activated kinase 2)
- PRKCD (protein kinase C delta)
- MYLK3 (myosin light chain kinase 3)
- MAP3K7 (mitogen-activated protein kinase kinase kinase 7)
- DYRK1B (dual specificity tyrosine phosphorylation regulated kinase 1B)
- SGK2 (serum/glucocorticoid regulated kinase 2)
- PKDCC (protein kinase domain containing, cytoplasmic)
- STK25 (serine/threonine kinase 25)
- RAF1 (Raf-1 proto-oncogene, serine/threonine kinase)
- CSNK1A1L (casein kinase 1 alpha 1 like)
- CAMK1 (calcium/calmodulin dependent protein kinase I)
- GRK5 (G protein-coupled receptor kinase 5)
- SCYL3 (SCY1 like pseudokinase 3)
- BRAF (B-Raf proto-oncogene, serine/threonine kinase)
- MAP3K11 (mitogen-activated protein kinase kinase kinase 11)
- CCNE1 (cyclin E1)
- MUSK (muscle associated receptor tyrosine kinase)
- CSNK2A3 (casein kinase 2 alpha 3)
- SUPT20H (SPT20 homolog, SAGA complex component)
- PRKAA1 (protein kinase AMP-activated catalytic subunit alpha 1)
- ALK (ALK receptor tyrosine kinase)
- PHKG2 (phosphorylase kinase catalytic subunit gamma 2)
- PTK6 (protein tyrosine kinase 6)
- ABL2 (ABL proto-oncogene 2, non-receptor tyrosine kinase)
- EPHA5 (EPH receptor A5)
- JAK2 (Janus kinase 2)
- HSP90AA1 (heat shock protein 90 alpha family class A member 1)
- PKN3 (protein kinase N3)
- CDKL4 (cyclin dependent kinase like 4)
- SRC (SRC proto-oncogene, non-receptor tyrosine kinase)
- CDK4 (cyclin dependent kinase 4)
- PSKH2 (protein serine kinase H2)
- GRK1 (G protein-coupled receptor kinase 1)
- CDK2 (cyclin dependent kinase 2)
- PAK1 (p21 (RAC1) activated kinase 1)
- MAPK3 (mitogen-activated protein kinase 3)
- CDK1 (cyclin dependent kinase 1)
- MAPK1 (mitogen-activated protein kinase 1)
- FRMPD4 (FERM and PDZ domain containing 4)
- LIMK1 (LIM domain kinase 1)
- CDK5R1 (cyclin dependent kinase 5 regulatory subunit 1)
- PRKCQ (protein kinase C theta)
- ULK1 (unc-51 like autophagy activating kinase 1)
- EPHA6 (EPH receptor A6)
- PRKX (protein kinase cAMP-dependent X-linked catalytic subunit)
- CCNA2 (cyclin A2)
- ERN2 (endoplasmic reticulum to nucleus signaling 2)
- PSKH1 (protein serine kinase H1)
- MAP3K10 (mitogen-activated protein kinase kinase kinase 10)
- MAPK12 (mitogen-activated protein kinase 12)
- MAP3K19 (mitogen-activated protein kinase kinase kinase 19)
- DYRK3 (dual specificity tyrosine phosphorylation regulated kinase 3)
- LCK (LCK proto-oncogene, Src family tyrosine kinase)
- CIT (citron rho-interacting serine/threonine kinase)
- NEK3 (NIMA related kinase 3)
- NEK4 (NIMA related kinase 4)
- CAMK2B (calcium/calmodulin dependent protein kinase II beta)
- PRKCB (protein kinase C beta)
- CAMK2G (calcium/calmodulin dependent protein kinase II gamma)
- PRKD3 (protein kinase D3)
- KALRN (kalirin RhoGEF kinase)
- PRKCE (protein kinase C epsilon)
- NRBP2 (nuclear receptor binding protein 2)
- NEK5 (NIMA related kinase 5)
- IRAK1 (interleukin 1 receptor associated kinase 1)
- EGFR (epidermal growth factor receptor)
- RIOK3 (RIO kinase 3)
- ULK3 (unc-51 like kinase 3)
- PRKY (protein kinase Y-linked (pseudogene))
- MAP3K21 (mitogen-activated protein kinase kinase kinase 21)
- AURKA (aurora kinase A)
- RUNX1T1 (RUNX1 partner transcriptional co-repressor 1)
- GRK7 (G protein-coupled receptor kinase 7)
- MAPK4 (mitogen-activated protein kinase 4)
- ULK2 (unc-51 like autophagy activating kinase 2)
- ESR1 (estrogen receptor 1)
- CCND3 (cyclin D3)
- CAMK2A (calcium/calmodulin dependent protein kinase II alpha)
- HIPK1 (homeodomain interacting protein kinase 1)
- FYN (FYN proto-oncogene, Src family tyrosine kinase)
- COBL (cordon-bleu WH2 repeat protein)
- EPHA10 (EPH receptor A10)
- COPS5 (COP9 signalosome subunit 5)
- TNK2 (tyrosine kinase non receptor 2)
- PNCK (pregnancy up-regulated nonubiquitous CaM kinase)
- ACVR2B (activin A receptor type 2B)
- HSP90AB1 (heat shock protein 90 alpha family class B member 1)
